# Pin1 (peptidyl-prolyl cis/trans isomerase, NIMA-interacting 1)

Organism: Mus musculus
Source: DoRothEA, low-confidence levels D and E
Confidence scale: A (highest, curated) to E (lowest, predicted from motifs or co-expression)

Confidence D, positive mode of regulation (12):
Ccne2, Cdkn1a, Depdc1a, Bub1, Pimreg, Tbc1d31, Mis18a, Cpsf6, Ncaph, Bax, Cenpa, Epb41l4b
